# WL-189258

Organism: Homo sapiens
Source: Probes & Drugs

Targets (8):
- ALDH1A1 (aldehyde dehydrogenase 1 family member A1): biochemical pActivity 4.85
- FFP: biochemical pActivity 4.3
- FTL (ferritin light chain): biochemical pActivity 4.6
- GAA (alpha glucosidase): biochemical pActivity 4.4
- HPGD (15-hydroxyprostaglandin dehydrogenase): biochemical pActivity 4.9
- LMNA (lamin A/C): biochemical pActivity 4.45
- MAPT (microtubule associated protein tau): biochemical pActivity 4.78
- TGR: biochemical pActivity 4.4
